Organism: Caenorhabditis elegans
Source: WormBase anatomy annotations

Genes expressed here (13):
- cho-1 (High-affinity choline transporter 1): WBPaper00049020
- cysl-1 (Cysteine synthase 1): WBPaper00040881
- egl-2 (Potassium voltage-gated channel protein eag): WBPaper00059520
- gar-3 (Muscarinic acetylcholine receptor gar-3): WBPaper00029114
- mab-3 (Protein male abnormal 3): uncertain, WBPaper00004324
- ntr-2 (Nematocin receptor 2): uncertain, WBPaper00041684
- rig-6 (Contactin rig-6): WBPaper00041705
- top-1 (DNA topoisomerase 1): WBPaper00040927
- unc-103 (Cyclic nucleotide-binding domain-containing protein;Potassium voltage-gated channel unc-103): WBPaper00005799
- unc-17 (Vesicular acetylcholine transporter unc-17): WBPaper00005027; WBPaper00049020
- unc-38 (Acetylcholine receptor subunit alpha-type unc-38): WBPaper00038246
- unc-63 (Acetylcholine receptor subunit alpha-type unc-63): WBPaper00038246
- unc-7 (Innexin;Innexin unc-7): WBPaper00047129

Structure: SPCL
Male specific sensory /motor neuron, innervates spicule protractor muscle
Identifier: WBbt:0004968
Parent terms: is a SPC
